Organism: Mus musculus
Source: Mouse Genome Informatics, Mammalian Phenotype annotations of single-gene genotypes

Genes whose perturbation gives this phenotype (210):
- Acan: Acan<cmd>/Acan<+> PMID:9192671
- Acbd5: Acbd5<tm1a(EUCOMM)Wtsi>/Acbd5<tm1a(EUCOMM)Wtsi> PMID:33244184
- Acp2 (acid phosphatase 2, lysosomal): Acp2<tm1Psa>/Acp2<tm1Psa> PMID:9228031
- Agl (amylo-1,6-glucosidase, 4-alpha-glucanotransferase): Agl<tm1Geno>/Agl<tm1Geno> PMID:25092169
- Ak7: Ak7<em1(IMPC)Ccpcz>/Ak7<+>
- Aktip: Aktip<tm1a(EUCOMM)Hmgu>/Aktip<tm1a(EUCOMM)Hmgu> PMID:29635765
- Ank: Ank<ank>/Ank<ank> PMID:7276519
- Ankfy1: Ankfy1<Gt(RRE069)Byg>/Ankfy1<+> PMID:28588446
- Ankrd11: Ankrd11<Yod>/Ankrd11<+> PMID:17986521
- Anp32b (acidic nuclear phosphoprotein 32 family member B): Anp32b<tm1Mak>/Anp32b<tm1Mak> PMID:21636789
- Arg2: Arg2<em1(IMPC)Ccpcz>/Arg2<em1(IMPC)Ccpcz>
- Arhgap1: Arhgap1<tm1Yizh>/Arhgap1<tm1Yizh> PMID:17227869
- Arl6ip5: Arl6ip5<tm1.2Jwzh>/Arl6ip5<tm1.2Jwzh> PMID:22461904
- Atr (ataxia telangiectasia and Rad3 related): Atr<tm1Ofc>/Atr<tm1Ofc> PMID:19620979
- Atxn1: Atxn1<tm1Hzo>/Atxn1<+> PMID:12086639
- Atxn1l: Atxn1l<tm2.1Hzo>/Atxn1l<tm2.1Hzo> PMID:22014525
- Atxn7: Atxn7<tm1Hzo>/Atxn7<+> PMID:12575948; Atxn7<tm1Hzo>/Atxn7<+> PMID:22002997
- Bbip1: Bbip1<em1(IMPC)Ccpcz>/Bbip1<+>
- Bmp6: Bmp6<em1(IMPC)Ccpcz>/Bmp6<em1(IMPC)Ccpcz>
- Bub1b: Bub1b<tm1Jvd>/Bub1b<tm3.1Jvd> PMID:31738183; Bub1b<tm1Jvd>/Bub1b<tm1Jvd> PMID:31738183
- Cacna1s: Cacna1s<mdg>/Cacna1s<mdg> PMID:14300095
- Calb1: Calb1<em1(IMPC)Ccpcz>/Calb1<em1(IMPC)Ccpcz>
- Cant1: Cant1<tm1.1Aros>/Cant1<tm1.1Aros> PMID:30439444; Cant1<tm1.2Aros>/Cant1<tm1.2Aros> PMID:30439444
- Cbs: Cbs<tm1Unc>/Cbs<+> PMID:15622513
- Ccr10: Ccr10/Cntnap1<tm1Bhat>/Ccr10/Cntnap1<tm1Bhat> PMID:11395000
- Cdc14b: Cdc14b<tm1.2Pzg>/Cdc14b<tm1.2Pzg> PMID:21262768
- Cdk5rap2: Cdk5rap2<an>/Cdk5rap2<an>
- Cdo1 (cysteine dioxygenase 1, cytosolic): Cdo1<tm1.1Mhst>/Cdo1<tm1.1Mhst> PMID:21693692
- Cer1: Cer1<em1(IMPC)Ccpcz>/Cer1<em1(IMPC)Ccpcz>
- Chaserr: Chaserr<em1Wei>/Chaserr<+> PMID:31704914; Chaserr<em2Wei>/Chaserr<+> PMID:31704914
- Chat: Chat<tm1Fhg>/Chat<tm1Fhg> PMID:12533614; Chat<tm1.1Jrs>/Chat<tm1.1Jrs> PMID:12441053; Chat/Slc18a3<tm1.1Vpra>/Chat/Slc18a3<tm1.1Vpra> PMID:19635813
- Chchd10: Chchd10<em8Lutzy>/Chchd10<+> PMID:30877432
- Chd2: Chd2<Gt(RRBO46)Byg>/Chd2<+> PMID:16810678
- Chrna1: Chrna1<tm1Klee>/Chrna1<tm1Klee> PMID:20498043
- Clcn1: Clcn1<adr-mto>/Clcn1<adr-mto> PMID:7097320
- Clcn3: Clcn3<tm1Lamb>/Clcn3<tm1Lamb> PMID:12470859
- Clcn5: Clcn5<tm1Gug>/Y PMID:11115837
- Clec3b: Clec3b<tm1Umw>/Clec3b<tm1Umw> PMID:11604516
- Clp1: Clp1<em1Slac>/Clp1<em2Slac> PMID:34548404
- Cnp (2',3'-cyclic nucleotide 3' phosphodiesterase): Cnp<tm1(cre)Kan>/Cnp<tm1(cre)Kan> PMID:12590258
- Cntnap1: Ccr10/Cntnap1<tm1Bhat>/Ccr10/Cntnap1<tm1Bhat> PMID:11395000; Cntnap1<tm1Bhat>/Cntnap1<tm1Bhat> PMID:16551741
- Col10a1: Col10a1<tm1Bhr>/Col10a1<tm1Bhr> PMID:10811836
- Col12a1: Col12a1<tm1Debi>/Col12a1<tm1Debi> PMID:21670218
- Col1a1: Col1a1<M1Jrt>/Col1a1<+> PMID:24443344
- Col1a2: Col1a2<oim>/Col1a2<oim> PMID:8446583
- Dll3: Dll3<pu>/Dll3<pu>
- Dscam: Dscam<del17>/Dscam<del17> PMID:18216855; Dscam<2J>/Dscam<2J> PMID:20715164; Dscam<3J>/Dscam<3J> PMID:23300735
- dup: dup/dup
- Efemp1 (epidermal growth factor-containing fibulin-like extracellular matrix protein 1): Efemp1<tm2Lmar>/Efemp1<tm2Lmar> PMID:17872905
- Elp1: Elp1<tm1.2Id>/Elp1<tm1.2Id> PMID:22922231; Elp1<tm1.1Id>/Elp1<tm1.2Id> PMID:22922231
- Epg5: Epg5<tm1Ygz>/Epg5<tm1Ygz> PMID:23479740
- Ercc1: Ercc1<tm1Jhjh>/Ercc1<tm1Jhjh> PMID:17183314
- Ercc2 (excision repair cross-complementing rodent repair deficiency, complementation group 2): Ercc2<tm2(ERCC2)Jhjh>/Ercc2<tm2(ERCC2)Jhjh> PMID:11950998
- Ewsr1: Ewsr1<tm1Sblee>/Ewsr1<tm1Sblee> PMID:17415412
- Fam221a: Fam221a<em1(IMPC)Ccpcz>/Fam221a<em1(IMPC)Ccpcz>
- Fat4: Fat4<tm1.1Hmc>/Fat4<tm1.1Hmc> PMID:18604206
- Fbn1 (fibrillin 1): Fbn1<tm2Rmz>/Fbn1<tm2Rmz> PMID:10097121; Fbn1<tm1Hcd>/Fbn1<+> PMID:15254584; Fbn1<tm1Lper>/Fbn1<+> PMID:21152435
- Fbxl4: Fbxl4<tm1.2Lrsn>/Fbxl4<tm1.2Lrsn> PMID:32525278
- Fbxo45: Fbxo45<tm1Kei>/Fbxo45<tm1Kei> PMID:19398581
- Fgf14: Fgf14<em1(IMPC)Ccpcz>/Fgf14<em1(IMPC)Ccpcz>
- Fgf18: Fgf18<tm1Sjt>/Fgf18<tm1Sjt> PMID:11937494
- Fgfr3: Fgfr3<tm1Dor>/Fgfr3<tm1Dor> PMID:8630492; Fgfr3<tm1Wei>/Fgfr3<tm1Wei> PMID:10200283; Fgfr3<tm2Wei>/Fgfr3<+> PMID:10200283; 5 more
- Flnb: Flnb<Gt(XD076)Byg>/Flnb<Gt(XD076)Byg> PMID:17606870; Flnb<tm1Vshn>/Flnb<tm1Vshn> PMID:17510210
- Fshr: Fshr<tm1Saco>/Fshr<+> PMID:11089565; Fshr<tm1Saco>/Fshr<tm1Saco> PMID:11089565
- Gaa: Gaa<tm1Rabn>/Gaa<tm1Rabn> PMID:10838256; Gaa<tm2Rabn>/Gaa<tm2Rabn> PMID:10838256; Gaa<tm1.1Rabn>/Gaa<tm1.1Rabn> PMID:10838256
- Galc: Galc<m4Btlr>/Galc<m4Btlr> PMID:34142127
- Ggt1: Ggt1<enu1>/Ggt1<enu1> PMID:9139708
- Gnptab: Gnptab<nym>/Gnptab<nym> PMID:25107912; Gnptab<tm1Dkji>/Gnptab<tm1Dkji> PMID:26857995
- Grhl3: Grhl3<tm1Jane>/Grhl3<tm1Jane> PMID:14608380
- Grm1: Grm1<m1Btlr>/Grm1<m1Btlr>
- Gtf2ird1: Gtf2ird1<Gt(XE465)Byg>/Gtf2ird1<+> PMID:19109438
- Hells: Hells<tm1Rarc>/Hells<tm1Rarc> PMID:15105378
- Hip1 (huntingtin interacting protein 1): Hip1<tm1Hay>/Hip1<tm1Hay> PMID:12839988; Hip1<tm2.1Tsr>/Hip1<tm2.1Tsr> PMID:14998932
- Hoxc9: Hoxc9<tm1Hsu>/Hoxc9<tm1Hsu> PMID:7547473
- Hprt1: Hprt1<tm1(MAPT)Dph>/Y PMID:27297240
- Hvf: Hvf/Hvf<+> PMID:30283900
- Hydin: Hydin<hy3>/Hydin<hy3> PMID:4784576
- Idh2: Idh2<tm1Jwpk>/Idh2<tm1Jwpk> PMID:29527922
- Idua: Idua<tm1Clk>/Idua<tm1Clk> PMID:9660052
- Ins2: Ins2<Akita>/Ins2<+> PMID:16604193
- Irak3: Irak3<tm1Flv>/Irak3<tm1Flv> PMID:15809356
- Ireb2: Ireb2<tm1Roua>/Ireb2<tm1Roua> PMID:11175792
- Itga7: Itga7<tm1Burk>/Itga7<tm1Burk> PMID:22798625
- Jsr (jumbled spine and ribs): Jsr/Jsr<+>
- Kdm6b: Kdm6b<tm1.1Cdcn>/Kdm6b<tm1.1Cdcn> PMID:25587042
- Kl: Kl<kl>/Kl<kl> PMID:9363890; Kl<kl>/Kl<+> PMID:10615062; Kl<tm1.2Tel>/Kl<tm1.2Tel> PMID:22878961
- Klhl1: Klhl1<em1(IMPC)Ccpcz>/Klhl1<em1(IMPC)Ccpcz>
- Krt72: Krt72<em1(IMPC)Ccpcz>/Krt72<em1(IMPC)Ccpcz>
- Ky: Ky<ky>/Ky<ky> PMID:4123573
- Lama2: Lama2<dy>/Lama2<dy> PMID:16589799; Lama2<dy-6J>/Lama2<dy-6J>
- Large1: Large1<myd>/Large1<myd> PMID:939913; Large1<enr-Tg(MbpReg)36Pop>/Large1<enr-Tg(MbpReg)36Pop> PMID:7506762
- Lmna (lamin A): Lmna<tm1Lgf>/Lmna<+> PMID:16862216; Lmna<tm3Lgf>/Lmna<+> PMID:18769635; Lmna<tm1.1Otin>/Lmna<tm1.1Otin> PMID:29703891
- Ltbp3: Ltbp3<tm1Bdvc>/Ltbp3<tm1Bdvc> PMID:11790802; Ltbp3<m1Btlr>/Ltbp3<m1Btlr>
- Mapk6 (mitogen-activated protein kinase 6): Mapk6<tm1Melo>/Mapk6<tm1Melo> PMID:19805361
- Mdga2: Mdga2<Tg(Prnp-PFN1*G118V)838Kiaei>/Mdga2<+> PMID:28040732
- Mecom: Mecom<tm1Aspe>/Mecom<tm1Aspe> PMID:21666053
- Mecp2: Mecp2<tm1Hzo>/Y PMID:12160743
- Mfng: Mfng<em1(IMPC)Ccpcz>/Mfng<em1(IMPC)Ccpcz>
- Mirc33: Mirc33<tm1.1Wtsi>/Mirc33<tm1.1Wtsi> PMID:30346946
- Mmp14: Mmp14<tm1Hbh>/Mmp14<tm1Hbh> PMID:10520996
- Mpzl3: Mpzl3<rc>/Mpzl3<rc> PMID:24531688
- Mtf2: Mtf2<Gt(XD143)Byg>/Mtf2<Gt(XD143)Byg> PMID:17266133
- Mthfr: Mthfr<tm1Rzn>/Mthfr<tm1Rzn> PMID:11181567
- Mtm1: Mtm1<tm1.1Jman>/Y PMID:12391329
- Musk: Musk<tm1.1Vwi>/Musk<tm2Vwi> PMID:18718936; Musk<tm1.2Ics>/Musk<tm1.2Ics> PMID:25810523
- Mybpc1: Mybpc1<em1Lbmc>/Mybpc1<+>
- Myh1: Myh1<tm1Lnwd>/Myh1<tm1Lnwd> PMID:9382868
- Mymk: Mymk<tm1e(KOMP)Wtsi>/Mymk<tm1e(KOMP)Wtsi> PMID:23868259
- Myog: Myog<tm1Whk>/Myog<tm1Whk> PMID:8393145; Myog<tm2Whk>/Myog<tm2Whk> PMID:10075840; Myog<tm1Whk>/Myog<tm1Whk> PMID:10696067; 1 more
- Ndufs4 (NADH:ubiquinone oxidoreductase core subunit S4): Ndufs4<tm1.1Rpa>/Ndufs4<tm1.1Rpa> PMID:20534480
- Neb: Neb<tm1Slbt>/Neb<tm1Slbt> PMID:16902413
- Neu1: Neu1<tm1Adz>/Neu1<tm1Adz> PMID:12023988
- Nfix: Nfix<tm1Aes>/Nfix<tm1Aes> PMID:17353270
- Nog: Nog<tm1Amc>/Nog<+> PMID:16598734
- Norad: Norad<em1Cyang>/Norad<em1Cyang> PMID:35304463
- Notch3: Notch3<hpbk>/Notch3<hpbk>
- Npr3: Npr3<lgj-2J>/Npr3<lgj-2J> PMID:10468599; Npr3<stri>/Npr3<stri> PMID:10468599; Npr3<lgj-3J>/Npr3<lgj-3J>; 4 more
- Nsdhl: Nsdhl<Str-1H>/Nsdhl<+> PMID:11005611
- Nsun2: Nsun2<tm1a(EUCOMM)Wtsi>/Nsun2<tm1a(EUCOMM)Wtsi> PMID:24652767
- Ntmt1: Ntmt1<tm1(NCOM)Mfgc>/Ntmt1<tm1(NCOM)Mfgc> PMID:25843235
- nur11: nur11/nur11 PMID:12955145
- Ociad1: Ociad1<tm1.1Msin>/Ociad1<tm1.1Msin> PMID:30952670
- Parl: Parl<tm1.1Bdes>/Parl<tm1.1Bdes> PMID:16839884
- Pax1: Pax1<un>/Pax1<un> PMID:24538930
- Pcdha9: Pcdha9<em1Zhxu>/Pcdha9<em1Zhxu> PMID:38467605; Pcdha9<em2Zhxu>/Pcdha9<em2Zhxu> PMID:38467605
- Pcmt1: Pcmt1<tm1Shs>/Pcmt1<tm1Shs> PMID:9482793
- Pla2g6: Pla2g6<tm1Tsu>/Pla2g6<tm1Tsu> PMID:18305254
- Plaa: Plaa<em1Pmi>/Plaa<em1Pmi> PMID:28413018
- Plcb1: Plcb1<Tg(LGB)56Mbal>/Plcb1<Tg(LGB)56Mbal> PMID:15474310
- Plp1: Plp1<tm1Kan>/Y PMID:24038504
- Pmm2: Pmm2<tm1.1Jins>/Pmm2<tm2.1Jins> PMID:27053713
- Pnpla7: Pnpla7<tm1.2Murm>/Pnpla7<tm1.2Murm> PMID:36719796
- Polg: Polg<tm1.1Lrsn>/Polg<tm1.1Lrsn> PMID:15164064; Polg<tm1Prol>/Polg<tm1Prol> PMID:16020738; Polg<tm1Jiha>/Polg<tm1Jiha> PMID:23418460
- Ppib: Ppib<tm1.1Rjb>/Ppib<tm1.1Rjb> PMID:19997487; Ppib<Gt(RST139)Byg>/Ppib<Gt(RST139)Byg> PMID:24968150
- Prkn: Prkn<tm1Roo>/Prkn<tm1Roo> PMID:17623040
- Prnp (prion protein): Prnp<em2.1(Prnp*D178N)Jwat>/Prnp<em2.1(Prnp*D178N)Jwat> PMID:39087478; Prnp<em3.1(Prnp*E200K)Jwat>/Prnp<em3.1(Prnp*E200K)Jwat> PMID:39087478
- Prss21: Prss21<em1(IMPC)Ccpcz>/Prss21<+>
- Prss35: Prss35<em1(IMPC)Ccpcz>/Prss35<em1(IMPC)Ccpcz>
- Prss54: Prss54<em1(IMPC)Ccpcz>/Prss54<em1(IMPC)Ccpcz>
- Psap: Psap<tm1Ggb>/Psap<tm1Ggb> PMID:17353235
- Ptch1: Ptch1<mes>/Ptch1<mes> PMID:8830098
- Pthlh (parathyroid hormone-like peptide): Pthlh<tm2Ack>/Pthlh<tm2Ack> PMID:19091948
- Pycr2: Pycr2<tm1.1Brre>/Pycr2<tm1.1Brre> PMID:32330411; Pycr2<m1J>/Pycr2<m1J> PMID:33734376
- Qrfpr: Qrfpr<tm1Lex>/Qrfpr<tm1Lex> PMID:16382160
- Rai1: Rai1<tm1Jrl>/Rai1<tm1Jrl> PMID:17517686
- Rb1: Rb1<tm1Brd>/Rb1<tm1Brd> PMID:1406932
- Reep1: Reep1<tm1.1Cahb>/Reep1<tm1.1Cahb> PMID:24051375
- Rnf148: Rnf148<em1(IMPC)Ccpcz>/Rnf148<em1(IMPC)Ccpcz>
- Ropn1l: Ropn1l<tm1b(EUCOMM)Wtsi>/Ropn1l<tm1b(EUCOMM)Wtsi>
- Rps9: Rps9<tm1.1Geno>/Rps9<tm1.1Geno> PMID:35235349
- Runx3: Runx3<tm1Yg>/Runx3<tm1Yg> PMID:25605327
- Rxra: Rxra<pke>/Rxra<pke> PMID:16259011
- Ryr1: Ryr1<tm1Slh>/Ryr1<tm1Slh> PMID:16284304; Ryr1<tm1.1Dhm>/Ryr1<tm1.1Dhm> PMID:18003898; Ryr1<tm1.1Dhm>/Ryr1<+> PMID:19959667
- Samd4: Samd4<sunk>/Samd4<sunk>; Samd4<m1Btlr>/Samd4<m1Btlr> PMID:24799716
- Scube3: Scube3<m1Btlr>/Scube3<m1Btlr> PMID:34142127
- Selenon: Selenon<tm1.2Mred>/Selenon<tm1.2Mred> PMID:21858002
- Sfn: Sfn<Er>/Sfn<Er> PMID:479550
- Sh3pxd2b: Sh3pxd2b<Gt(GST_1527_E5)Lex>/Sh3pxd2b<Gt(GST_1527_E5)Lex> PMID:20137777; Sh3pxd2b<tm1.1Arte>/Sh3pxd2b<tm1.1Arte> PMID:27711054
- Sik3: Sik3<tm1a(EUCOMM)Hmgu>/Sik3<tm1a(EUCOMM)Hmgu>
- Sirt7: Sirt7<tm1Evbo>/Sirt7<tm1Evbo> PMID:18239138
- Slc18a3: Chat/Slc18a3<tm1.1Vpra>/Chat/Slc18a3<tm1.1Vpra> PMID:19635813
- Slc20a2: Slc20a2<tm1a(EUCOMM)Wtsi>/Slc20a2<tm1a(EUCOMM)Wtsi>
- Slc26a2: Slc26a2<tm1Aros>/Slc26a2<tm1Aros> PMID:15703192
- Slc30a5: Slc30a5<tm1Ynak>/Slc30a5<tm1Ynak> PMID:12095919
- Slc39a13: Slc39a13<tm1Thir>/Slc39a13<tm1Thir> PMID:18985159
- Slc6a8: Slc6a8<tm1e(KOMP)Wtsi>/Y PMID:30013483
- Smad3: Smad3<tm1Cxd>/Smad3<tm1Cxd> PMID:10064594; Smad3<tm1Xfw>/Smad3<tm1Xfw> PMID:10082515; Smad3<tm1Cxd>/Smad3<tm1Cxd> PMID:11285272
- sno: sno/sno PMID:782223
- Sod1: Sod1<m1H>/Sod1<m1H> PMID:25468678
- Sprtn: Sprtn<tm1Yjm>/Sprtn<tm1Yjm> PMID:25501849
- Stac3: Stac3<tm1a(KOMP)Wtsi>/Stac3<tm1a(KOMP)Wtsi> PMID:23818578
- Stag1: Stag1<Gt(P099A04)Wrst>/Stag1<+> PMID:22415365
- Sumf1: Sumf1<Gt(RST760)Byg>/Sumf1<Gt(RST760)Byg> PMID:17360554
- Tardbp: Tardbp<tm3.1Ckjs>/Tardbp<+> PMID:31964415
- Tbx1: Tbx1<tm1(Fgf8)Vite>/Tbx1<+> PMID:16696966
- Terc: Terc<tm1Rdp>/Terc<tm1Rdp> PMID:17360455
- Tgfb1: Tgfb1<tm1(Tgfb3)Kul>/Tgfb1<tm1(Tgfb3)Kul> PMID:24056369
- Tgfbr1: Tgfbr1<tm1.1Hcd>/Tgfbr1<+> PMID:24355923
- Tgfbr2: Tgfbr2<tm1.1Hcd>/Tgfbr2<+> PMID:24355923
- Thbs1: Thbs1<tm1Hyn>/Thbs1<tm1Hyn> PMID:9657149
- Thbs2 (thrombospondin 2): Thbs2<tm1Bst>/Thbs2<tm1Bst> PMID:9442117
- Timm23: Timm23<Gt(W023C08)Wrst>/Timm23<+> PMID:19111522
- Tnf: Tnf<Bpsm1>/Tnf<+> PMID:26195802
- Tnfrsf11a: Tnfrsf11a<del8>/Tnfrsf11a<del8> PMID:15355564
- Tnfsf11: Tnfsf11<tm1.2Htaka>/Tnfsf11<tm1.2Htaka> PMID:21909105
- Tom1l2: Tom1l2<Gt(XG909)Byg>/Tom1l2<Gt(XG909)Byg> PMID:18343975; Tom1l2<Gt(XG909)Byg>/Tom1l2<+> PMID:18343975
- Top2b: Top2b<tm1Jcw>/Top2b<tm1Jcw> PMID:10615047
- Topors: Topors<Gt(DTM034)Byg>/Topors<Gt(DTM034)Byg> PMID:20429939
- Tpte: Tpte<em1(IMPC)Kmpc>/Tpte<em1(IMPC)Kmpc>
- Tram2: Tram2<tm1a(KOMP)Wtsi>/Tram2<tm1a(KOMP)Wtsi>
- Trex1: Trex1<em1(IMPC)Ccpcz>/Trex1<em1(IMPC)Ccpcz>
- Trp63: Trp63<tm1.1Elrf>/Trp63<tm1.1Elrf> PMID:19570515
- Ttn: Ttn<mdm>/Ttn<mdm>; Ttn<tm1.1Hgra>/Ttn<tm1.1Hgra> PMID:24470489
- Tyl: Tyl/Tyl<+>
- Tyro3: sky/sky
- Uchl1: Uchl1<tm1Dgen>/Uchl1<tm1Dgen> PMID:20080621
- Uncx: Uncx<tm1Pgr>/Uncx<tm1Pgr> PMID:10804168
- Vcp: Vcp<tm1Itl>/Vcp<tm1Itl> PMID:23029473
- Vcpip1: Vcpip1<em1Zlou>/Vcpip1<em1Zlou> PMID:32649882
- Vrtn (vertebrae development associated): Vrtn<em#Lhhg>/Vrtn<+> PMID:29904281
- Wdr37 (WD repeat domain 37): Wdr37<tm1a(KOMP)Wtsi>/Wdr37<tm1a(KOMP)Wtsi>
- Wnt3a: Wnt3a<tm1Amc>/Wnt3a<tm1Amc> PMID:11335109
- Xrcc5: Xrcc5<em1(IMPC)Ccpcz>/Xrcc5<em1(IMPC)Ccpcz>
- Zc2hc1c: Zc2hc1c<em1(IMPC)Ccpcz>/Zc2hc1c<em1(IMPC)Ccpcz>
- Zdhhc13: Zdhhc13<skc4>/Zdhhc13<skc4> PMID:20548961
- Zfp106 (zinc finger protein 106): Zfp106<tm1a(KOMP)Wtsi>/Zfp106<tm1a(KOMP)Wtsi> PMID:26604141
- Zfyve26: Zfyve26<tm1.1Cahb>/Zfyve26<tm1.1Cahb> PMID:24367272
- Zic1: Zic1<tm1Jaru>/Zic1<tm1Jaru> PMID:9412507
- Zic3: Zic3<tm1Jwb>/Zic3<tm1Jwb> PMID:17127413; Zic3<tm1Jwb>/Y PMID:17127413
- Zmpste24: Zmpste24<tm1Sgy>/Zmpste24<tm1Sgy> PMID:12235369; Zmpste24<tm1Otin>/Zmpste24<tm1Otin> PMID:20805469

Further genes annotated to more specific terms (24):
Crtap, Sqstm1, Lncpint, Inha, Dnaaf5, Rbm38, P3h1, Hes7, Itpk1, sb, Trp53, Traf4, Tusc2, Hat1, Son, Syne1, Sirt6, Fstl1, Mgat2, kkt, Col5a2, Cisd2, Casr, Trps1

Phenotype: kyphosis
forward curvature of the spine, characterized by extensive flexion
Identifier: MP:0000160
Synonyms: humpback; hunchback
Parent terms: is a abnormal spine curvature
Child terms with annotated genes: kyphoscoliosis (30); lordokyphosis (18)
